Organism: Homo sapiens
Source: Enrichr library Jensen DISEASES
Set type: genes associated with a disease
Resource: http://diseases.jensenlab.org/

Genes (13):
SORCS1, DEFA1, NFE2L3, WNT4, KSR2, IL33, ETAA1, CDC42, VEZT, PDE1C, OR1G1, GREB1, MOAP1

Gene set: Endometriosis
